# tRNA-intron endonuclease complex

Organism: Danio rerio
Source: Gene Ontology annotations
Aspect: cellular component
Evidence codes: IEA electronic annotation

A protein complex that catalyzes the endonucleolytic cleavage of pre-tRNA, producing 5'-hydroxyl and 2',3'-cyclic phosphate termini, and specifically removing the intron.

Genes annotated directly (2):
- clp1 (cleavage factor polyribonucleotide kinase subunit 1): part of, IEA
- tsen34 (TSEN34 tRNA splicing endonuclease subunit): part of, IEA

Identifier: GO:0000214
Synonyms: SEN complex; tRNA splicing endonuclease complex
Parent terms: is a nuclear protein-containing complex; is a endoribonuclease complex
